microRNA set: positive regulation of inflammatory response (GO:0050729)
Species: Homo sapiens
Database: miEAA, GO Annotations mature

microRNAs (6):
hsa-miR-21-5p, hsa-miR-92a-3p, hsa-miR-144-3p, hsa-miR-22-3p, hsa-miR-181b-5p, hsa-miR-126-3p
